GO term: mycophenolic acid acyl-glucuronide esterase activity
Species: Canis lupus familiaris
Database: Gene Ontology annotations
Description: Catalysis of the reaction: mycophenolic acid O-acyl-glucuronide(1-) + H2O = mycophenolate + H+ + D-glucopyranuronate.
Identifier: GO:0102390
Parent terms: is a carboxylic ester hydrolase activity
Aspect: molecular function
Evidence codes: IEA electronic annotation

Genes annotated directly (1):
- ABHD10 (abhydrolase domain containing 10, depalmitoylase): enables, IEA
